Relations of Homo sapiens ADD3 in MSigDB transcription factor motif sets, through Pathway Commons

ADD3 has its expression controlled by ELF1; GATA1; GCM1; GFI1; GTF2A1; GTF2A2; HNF1A; LEF1; LHX3; MAX; MAZ; MYB; MYC; NF1; NKX2-1; PAX4; PITX2; POU2F1; POU3F2; PPARA; RXRB; SPI1; STAT1; STAT2; TCF3.
ADD3 has its expression controlled by TP53; VSX1.